Organism: Homo sapiens
Source: Harmonizome dataset CM4AI U2OS Cell Map Protein Localization Assemblies
Set type: biological term
Association: protein-biological term associations from integrated AP-MS interactions and IF imaging
Measurement: association by data aggregation

Genes (52):
- AAK1 (AP2 associated kinase 1)
- ABI1 (abl interactor 1)
- AMPH (amphiphysin)
- AP1B1 (adaptor related protein complex 1 subunit beta 1)
- AP2A1 (adaptor related protein complex 2 subunit alpha 1)
- AP2A2 (adaptor related protein complex 2 subunit alpha 2)
- ARAP1 (ArfGAP with RhoGAP domain, ankyrin repeat and PH domain 1)
- ARHGAP17 (Rho GTPase activating protein 17)
- ARHGEF7 (Rho guanine nucleotide exchange factor 7)
- ASAP1 (ArfGAP with SH3 domain, ankyrin repeat and PH domain 1)
- ASAP3 (ArfGAP with SH3 domain, ankyrin repeat and PH domain 3)
- CACYBP (calcyclin binding protein)
- CBL (Cbl proto-oncogene)
- CC2D1A (coiled-coil and C2 domain containing 1A)
- CYLD (CYLD lysine 63 deubiquitinase)
- DAB2 (DAB adaptor protein 2)
- DHPS (deoxyhypusine synthase)
- DOK1 (docking protein 1)
- EPS15L1 (epidermal growth factor receptor pathway substrate 15 like 1)
- FCHSD1 (FCH and double SH3 domains 1)
- FNTA (farnesyltransferase, CAAX box, subunit alpha)
- GAREM2 (GRB2 associated regulator of MAPK1 subtype 2)
- GAS2L1 (growth arrest specific 2 like 1)
- GIT2 (GIT ArfGAP 2)
- ITSN2 (intersectin 2)
- KATNB1 (katanin regulatory subunit B1)
- MAP4K5 (mitogen-activated protein kinase kinase kinase kinase 5)
- MMAB (metabolism of cobalamin associated B)
- MVB12A (multivesicular body subunit 12A)
- NCK1 (NCK adaptor protein 1)
- NCKAP1 (NCK associated protein 1)
- NECAP2 (NECAP endocytosis associated 2)
- NHS (NHS actin remodeling regulator)
- NHSL2 (NHS like 2)
- NQO2 (N-ribosyldihydronicotinamide:quinone dehydrogenase 2)
- PEAK1 (pseudopodium enriched atypical kinase 1)
- PICK1 (protein interacting with PRKCA 1)
- PIK3AP1 (phosphoinositide-3-kinase adaptor protein 1)
- PIK3R1 (phosphoinositide-3-kinase regulatory subunit 1)
- PPFIA1 (PPFI scaffold protein A1)
- PRKD1 (protein kinase D1)
- PTPRA (protein tyrosine phosphatase receptor type A)
- RNF166 (ring finger protein 166)
- SH3PXD2B (SH3 and PX domains 2B)
- SORBS3 (sorbin and SH3 domain containing 3)
- SOS1 (SOS Ras/Rac guanine nucleotide exchange factor 1)
- SOS2 (SOS Ras/Rho guanine nucleotide exchange factor 2)
- SYNPO (synaptopodin)
- TNK2 (tyrosine kinase non receptor 2)
- VASP (vasodilator stimulated phosphoprotein)
- WIPF1 (WAS/WASL interacting protein family member 1)
- ZNF511 (zinc finger protein 511)

Gene set: Endocytic and cytoskeletal regulation
